GO term: metal ion transmembrane transporter activity
Species: Xenopus laevis
Database: Gene Ontology annotations
Description: Enables the transfer of metal ions from one side of a membrane to the other.
Identifier: GO:0046873
Parent terms: is a monoatomic cation transmembrane transporter activity
Child terms with annotated genes: potassium ion transmembrane transporter activity (136); sodium ion transmembrane transporter activity (77); calcium ion transmembrane transporter activity (68); magnesium ion transmembrane transporter activity (12); transition metal ion transmembrane transporter activity (25); metal cation:monoatomic cation antiporter activity (25)
Aspect: molecular function
Evidence codes: IEA electronic annotation

Genes annotated directly: enables, IEA (27):
- slc39a9.L (solute carrier family 39 member 9 L homeolog)
- slc39a7.L (solute carrier family 39 member 7 L homeolog)
- slc39a7.S (solute carrier family 39 member 7 S homeolog)
- slc39a6.S (solute carrier family 39 (zinc transporter), member 6 S homeolog)
- slc39a12.S (solute carrier family 39 (zinc transporter), member 12 S homeolog)
- slc39a13.S (solute carrier family 39 (zinc transporter), member 13 S homeolog)
- slc39a4.S (solute carrier family 39 (zinc transporter), member 4 S homeolog)
- slc11a2.L (solute carrier family 11 member 2 L homeolog)
- tmem165.S (transmembrane protein 165 S homeolog)
- slc39a9.S (solute carrier family 39 member 9 S homeolog)
- slc39a2.L (solute carrier family 39 (zinc transporter), member 2 L homeolog)
- slc39a1l.L (solute carrier family 39 member 1 like L homeolog)
- slc39a10.L (solute carrier family 39 member 10 L homeolog)
- slc39a1l.S (solute carrier family 39 member 1 like S homeolog)
- slc39a14.L (solute carrier family 39 (zinc transporter), member 14 L homeolog)
- slc39a14.S (solute carrier family 39 (zinc transporter), member 14 S homeolog)
- slc39a3.L (solute carrier family 39 member 3 L homeolog)
- tmem165.L (transmembrane protein 165 L homeolog)
- slc39a8.S (solute carrier family 39 (zinc transporter), member 8 S homeolog)
- slc39a11.L (solute carrier family 39 member 11 L homeolog)
- slc39a10.S (solute carrier family 39 member 10 S homeolog)
- slc39a13.L (solute carrier family 39 (zinc transporter), member 13 L homeolog)
- slc39a5.L (solute carrier family 39 (zinc transporter), member 5 L homeolog)
- slc39a1.L (solute carrier family 39 member 1 L homeolog)
- slc39a3.S (solute carrier family 39 member 3 S homeolog)
- slc39a8.L (solute carrier family 39 (zinc transporter), member 8 L homeolog)
- slc11a1.L (solute carrier family 11 member 1 L homeolog)

Further genes annotated to more specific terms (295):
asic1.L asic1.S asic2.L asic2.S asic4.L asic4.S atp12a.L atp12a.S atp1a1.L atp1a1.S atp1a2.L atp1a2.S atp1a3.L atp1a3.S atp2a1.S atp2a2.S atp2a3.L atp2a3.S atp2b1.S atp2b2.L atp2b2.S atp2b3.S atp2b4.S atp2c1.L atp2c1.S
atp2c2.L atp2c2.S atp4a.S atp7a.L atp7b.L cacna1b.S cacna1c.S cacna1i.L cacna1s.S cacnb1.L cacnb1.S cacnb2.L cacnb2.S cacnb3.L cacnb3.S cacnb4.L cacnb4.S cacng1.L cacng1.S cacng4.L cacng4.S cat1.L cnga2.L cnga3.L grik2.S
grin1.L grin2a.L itpr1.L itpr1.S kcna1.L kcna1.S kcna10.L kcna10.S kcna2.L kcna2.S kcna3.L kcna3.S kcna4.S kcna5.L kcna6.L kcna6.S kcna7.L kcna7.S kcnab1.L kcnab1.S kcnab2.L kcnab2.S kcnab3.L kcnab3.S kcnb1.S
kcnb2.S kcnc1.S kcnc2.S kcnc3.L kcnd1.S kcnd3.L kcnd3.S kcne1.L kcne2.L kcne3.S kcne4.S kcne5.L kcnf1.L kcnf1.S kcng2.L kcng2.S kcng3.L kcng3.S kcng4.L kcng4.S kcnh3.L kcnh4.L kcnh5.L kcnh5.S kcnh6.S
kcnj1.L kcnj1.S kcnj10.L kcnj10.S kcnj11.L kcnj11.S kcnj12.L kcnj12.S kcnj13.S kcnj14.L kcnj14.S kcnj15.L kcnj15.S kcnj16.L kcnj16.S kcnj2.L kcnj2.S kcnj21.L kcnj21.S kcnj22.L kcnj3.S kcnj5.L kcnj5.S kcnj8.L kcnj8.S
kcnj9.L kcnk1.L kcnk1.S kcnk10.L kcnk10.S kcnk13.L kcnk13.S kcnk15.L kcnk15.S kcnk16.L kcnk2.L kcnk2.S kcnk5.S kcnk6.L kcnk6.S kcnk7.L kcnk9.L kcnmb1.L kcnmb1.S kcnmb3.L kcnmb3.S kcnmb4.L kcnmb4.S kcnn1.S kcnn2.L
kcnn2.S kcnn3.L kcnn3.S kcnn4.L kcnq1.L kcnq1.S kcnq2.L kcnq4.S kcns1.L kcns3.S kcnv1.L kcnv2.L letm1.L letm1.S mcu.L mcu.S mcub.L mcub.S MGC108429.L mmgt1.L mmgt1.S ncs1.L nipa1.L nipa2.S nipal1.L
nipal2.L nipal2.S nipal3.L nipal3.S nipal4.L nipal4.S orai1.S ryr1.L ryr3.L scn1a.S scn5a.L scn5a.S scnn1a.L scnn1a.S scnn1b.L scnn1b.S scnn1d.L scnn1g.L scnn1g.S slc12a4.L slc12a4.S slc12a5.L slc12a5.S slc12a6.S slc13a2.L
slc13a2.S slc13a3.L slc13a4l.L slc13a4l.S slc13a5.L slc13a5.S slc17a7.S slc20a2.L slc24a3.S slc24a4.L slc24a4.S slc25a28.L slc25a28.S slc25a37.L slc25a37.S slc30a3.L slc30a4.L slc30a4.S slc30a5.L slc30a5.S slc30a6.L slc30a6.S slc30a7.L slc30a7.S slc30a8.L
slc30a8.S slc30a9.S slc31a1.L slc31a1.S slc31a2.S slc34a2.L slc34a2.S slc34a3.L slc38a7.L slc40a1.L slc40a1.S slc4a4.L slc4a4.S slc4a7.L slc4a7.S slc4a8.S slc5a5.L slc5a8.L slc5a9.L slc60a2.S slc6a1.S slc6a12.L slc6a1l.S slc6a2.S slc6a3.S
slc6a4.L slc6a4.S slc6a5.S slc6a6.L slc6a6.S slc6a9.L slc6a9.S slc8a1.L slc8a1.S slc8a2.L slc8a2.S slc8a3.L slc8a3.S slc9a1.L slc9a1.S slc9a4.L slc9a4.S slc9a5.L slc9a6.L slc9a7.L slc9a7.S slc9a8.S slc9a9.L slc9d1.L snap25.L
snap25.S tmco1.S tmem37.L tmem37.S tmem38a.L tmem38a.S tmem38b.L tmem38b.S tpcn1.L trpc1.L trpc1.S trpc4.L trpc5.L trpc5.S trpv1.L trpv1.S trpv5.L trpv6.L XB5813854.L XB5937757.L
